# electron transport coupled proton transport

Organism: Macaca mulatta
Source: Gene Ontology annotations
Aspect: biological process
Evidence codes: IBA biological aspect of ancestor

The transport of protons against an electrochemical gradient, using energy from electron transport.

Genes annotated directly (3):
- ND4 (NADH dehydrogenase subunit 4): involved in, IBA
- ND5 (NADH dehydrogenase subunit 5): involved in, IBA
- NDUFS7 (NADH:ubiquinone oxidoreductase core subunit S7): involved in, IBA

Identifier: GO:0015990
Parent terms: is a energy coupled proton transmembrane transport, against electrochemical gradient
